Organism: Xenopus laevis
Source: Gene Ontology annotations
Aspect: biological process
Evidence codes: IEA electronic annotation

Genes annotated directly (1):
- wfs1.L (Wolfram syndrome 1 (wolframin) L homeolog): acts upstream of or within, IEA

Further genes annotated to more specific terms (5):
hspa5.L atad3a.S syvn1.S atad3a.L syvn1.L

GO term: negative regulation of response to endoplasmic reticulum stress
Any process that stops, prevents or reduces the frequency, rate or extent of a response to endoplasmic reticulum stress.
Identifier: GO:1903573
Synonyms: down regulation of cellular response to endoplasmic reticulum stress; down regulation of ER stress response; down regulation of response to endoplasmic reticulum stress; down regulation of response to ER stress; down-regulation of cellular response to endoplasmic reticulum stress; down-regulation of ER stress response
Parent terms: is a negative regulation of cellular process; is a negative regulation of response to stimulus; is a regulation of response to endoplasmic reticulum stress
Regulates: negatively regulates response to endoplasmic reticulum stress
Child terms with annotated genes: negative regulation of endoplasmic reticulum unfolded protein response (3); negative regulation of endoplasmic reticulum stress-induced intrinsic apoptotic signaling pathway (2)
